Disease: Brachyonychia
Species: Homo sapiens
Database: DisGeNET, all sources
UMLS: C0423808
Class: Finding

Score 0.1 to 0.3 (11):
FLNB LMNA NOTCH2 NPR2 TRPS1 CDK13 ZMPSTE24 ATP6V0A2 IFT122 IFT43 B3GALT6
